Organism: Mus musculus
Source: miEAA, miRTarBase mature

microRNAs (1):
- mmu-miR-34b-5p

microRNA set: Klf11
